# carnitine O-acetyltransferase activity

Organism: Gallus gallus
Source: Gene Ontology annotations
Aspect: molecular function
Evidence codes: IBA biological aspect of ancestor; IEA electronic annotation

Catalysis of the reaction: acetyl-CoA + carnitine = (R)-O-acetylcarnitine + CoA.

Genes annotated directly (2):
- CRAT (carnitine O-acetyltransferase): enables, IEA
- CRATL (carnitine O-acetyltransferase like): enables, IBA

Identifier: GO:0004092
Parent terms: is a carnitine O-acyltransferase activity; is a O-acetyltransferase activity
